Organism: Homo sapiens
Source: Enrichr library PFOCR Pathways 2023
Set type: genes read from a pathway figure of a published paper
Resource: https://pfocr.wikipathways.org/

Genes (11):
- BAD (BCL2 associated agonist of cell death)
- FADD (Fas associated via death domain)
- FAS (Fas cell surface death receptor)
- GC (GC vitamin D binding protein)
- IGF1 (insulin like growth factor 1)
- MAP3K1 (mitogen-activated protein kinase kinase kinase 1)
- NGF (nerve growth factor)
- SIRT1 (sirtuin 1)
- TNF (tumor necrosis factor)
- TRADD (TNFRSF1A associated via death domain)
- TRAF2 (TNF receptor associated factor 2)

Gene set: PMC6437095 F4
Study: PMC6437095
